# oligosaccharyltransferase III complex (GO:0035000)

Organism: Homo sapiens
Source: miEAA, GO Annotations indirect mature

microRNAs (8):
- hsa-miR-539-5p
- hsa-miR-124-3p
- hsa-miR-328-3p
- hsa-miR-382-5p
- hsa-miR-484
- hsa-miR-10a-5p
- hsa-miR-3679-3p
- hsa-miR-10b-5p
